Organism: Homo sapiens
Source: Harmonizome dataset GWASdb SNP-Phenotype Associations
Set type: phenotype
Association: gene-phenotype associations by manual GWAS curation
Measurement: genetic association by data aggregation from genome-wide association and other genetic association studies

Genes (133):
CASR, CDKN2B-AS1, LPA, PLPP3, CSTA, ZC3HC1, ADAMTS7, TCF21, MIX23, CYP24A1, FAM162A, DGKD, GCKR, CARS1, HHIPL1, PARP9, SMARCA4, CNNM2, WDR12, PHACTR1, SMG6, KPNA1, COL4A2, ANKS1A, MIA3,
UBE2Z, WDR5B, MRAS, WDR81, ARID1B, MIR22HG, CD109, C11orf40, SERPINF2, OPTC, PCSK5, RGS14, PYGB, POTEA, TUBA3C, SH2B3, SUFU, OPCML, SPRR2B, SYT6, SLCO3A1, SOX5, TRIM6, PLXNA4, ACTR1A,
TTC27, RALA, STYXL2, USP13, GRID2, OFCC1, RASSF6, TRIB2, RPH3AL, SLC68A1, UNC5B, ANKRD36B, IRF6, NELL1, PDK4, ASIC2, RNF152, ILDR2, FAM187B, ITGA11, SLC13A5, FOXN3, TMEM14A, BCKDHB, ZNF415,
SLC2A14, CPEB3, SGCZ, EGFLAM, SPRR2D, TUBGCP3, UTP25, ZNF676, SPRR1B, HGSNAT, CDH13, CDH6, HLCS, UBE2K, FAM13A, ADAM12, DSCAM, ADGRD1, KCNQ5, CNTN5, STAB2, DAPK1, ERBB4, MB, KDSR,
CSMD1, FLT1, BMPR1B, HOOK3, ARHGAP24, NCK2, EPHX1, PAK5, SLIT1, PTPRN2, AGXT, SMOC1, ARHGAP10, COL23A1, COG5, DIRC3, PTPRB, E2F1, GFRA2, KCNJ11, ZPR1, SPTBN1, MAST2, ABTB2, PTPN9,
MAB21L4, PPARD, P3H2, CBFA2T2, ARHGEF3, FHIT, TBX5, CAMK1D

Gene list: ectopic calcification
Deposition of calcium salts in a tissue or location in which calcification does not normally occur. (Human Phenotype Ontology, HP_0010766)
Link: http://jjwanglab.org/gwasdb/gwasdb2/gwasdb2/go_trait/HP:0010766
